AKIRIN2 (Homo sapiens): relations recorded in MSigDB transcription factor motif sets

AKIRIN2 has its expression controlled by CEBPA; CRX; CUX1; EGR1; EGR2; EGR3; FOXN1; FOXO3; GTF3A; JUN; LEF1; MEF2A; MEIS1; NFE2; NFE2L1; NR1H4; NRF1; PAX4; RREB1; SRF; STAT1; YY1.